Organism: Mus musculus
Source: miEAA, miRWalk GO mature

microRNAs (15):
mmu-let-7b-5p, mmu-miR-136-5p, mmu-miR-15a-5p, mmu-miR-181a-5p, mmu-miR-190a-5p, mmu-miR-19b-3p, mmu-miR-223-3p, mmu-miR-24-3p, mmu-miR-301b-3p, mmu-miR-34b-5p, mmu-miR-362-5p, mmu-miR-425-5p, mmu-miR-541-5p, mmu-miR-758-3p, mmu-miR-7b-5p

microRNA set: GO0019226 transmission of nerve impulse
